# gga-let-7i

Organism: Gallus gallus
Source: miRDB v6.0
Method: targets predicted by MirTarget, scored from 50 to 100; a score above 80 is most likely real

Predicted targets, score 80 to 90 (100):
- SOWAHA (sosondowah ankyrin repeat domain family member A)
- ABCC5 (ATP binding cassette subfamily C member 5)
- TASOR (transcription activation suppressor)
- RCN1 (reticulocalbin 1)
- NOL4L (nucleolar protein 4 like)
- METTL4 (methyltransferase like 4)
- LBR (lamin B receptor)
- CNTRL (centriolin)
- PLCXD1 (phosphatidylinositol specific phospholipase C X domain containing 1)
- PLAGL2 (PLAG1 like zinc finger 2)
- FGF6 (fibroblast growth factor 6)
- BEGAIN (brain enriched guanylate kinase associated)
- MAP4K3 (mitogen-activated protein kinase kinase kinase kinase 3)
- OSBPL3 (oxysterol binding protein like 3)
- PRKAR2A (protein kinase cAMP-dependent type II regulatory subunit alpha)
- CADM2 (cell adhesion molecule 2)
- PRPF38B (pre-mRNA processing factor 38B)
- ZC3H3 (zinc finger CCCH-type containing 3)
- STRBP (spermatid perinuclear RNA binding protein)
- POGLUT1 (protein O-glucosyltransferase 1)
- RAB38 (RAB38, member RAS oncogene family)
- TSC22D2 (TSC22 domain family member 2)
- RBMS1 (RNA binding motif single stranded interacting protein 1)
- KLHL9 (kelch like family member 9)
- KLF9 (Kruppel like factor 9)
- DISC1 (disrupted in schizophrenia 1)
- TPGS2 (tubulin polyglutamylase complex subunit 2)
- ERCC6 (ERCC excision repair 6, chromatin remodeling factor)
- HDLBP (high density lipoprotein binding protein)
- GATM (glycine amidinotransferase)
- FRMD4B (FERM domain containing 4B)
- SMARCAD1 (SWI/SNF-related, matrix-associated actin-dependent regulator of chromatin, subfamily a, containing DEAD/H box 1)
- ZFYVE26 (zinc finger FYVE-type containing 26)
- MYCN (v-myc avian myelocytomatosis viral oncogene neuroblastoma derived homolog)
- CEP70 (centrosomal protein 70)
- NRAS (neuroblastoma RAS viral oncogene homolog)
- PIGA (phosphatidylinositol glycan anchor biosynthesis class A)
- SLF2 (SMC5-SMC6 complex localization factor 2)
- GAS7 (growth arrest specific 7)
- DMD (dystrophin)
- GPCPD1 (glycerophosphocholine phosphodiesterase 1)
- VGLL3 (vestigial like family member 3)
- PCTP (phosphatidylcholine transfer protein)
- KDM3A (lysine demethylase 3A)
- GALNT1 (polypeptide N-acetylgalactosaminyltransferase 1)
- FNIP2 (folliculin interacting protein 2)
- MAP3K1 (mitogen-activated protein kinase kinase kinase 1)
- TLCD5D (TLC domain containing 5D)
- ADRB2 (adrenoceptor beta 2)
- EDN1 (endothelin 1)
- ABHD17C (abhydrolase domain containing 17C)
- NECTIN3 (nectin cell adhesion molecule 3)
- UHRF2 (ubiquitin like with PHD and ring finger domains 2)
- LBH (LBH regulator of WNT signaling pathway)
- UHRF1 (ubiquitin like with PHD and ring finger domains 1)
- SLC35D3 (solute carrier family 35 member D3)
- PAPPA (pappalysin 1)
- TMEM74 (transmembrane protein 74)
- ONECUT3 (one cut homeobox 3)
- SEC14L1 (SEC14 like lipid binding 1)
- CCR6 (C-C motif chemokine receptor 6)
- ARNT2 (aryl hydrocarbon receptor nuclear translocator 2)
- NEXMIF (neurite extension and migration factor)
- EPHA4 (EPH receptor A4)
- TRAM2 (translocation associated membrane protein 2)
- COL4A6 (collagen type IV alpha 6 chain)
- SEC24C (SEC24 homolog C, COPII coat complex component)
- SHISA5 (shisa family member 5)
- TBKBP1 (TBK1 binding protein 1)
- TTC39B (tetratricopeptide repeat domain 39B)
- ACSL6 (acyl-CoA synthetase long-chain family member 6)
- MPZL3 (myelin protein zero like 3)
- DCUN1D3 (defective in cullin neddylation 1 domain containing 3)
- TMED5 (transmembrane p24 trafficking protein 5)
- NGF (nerve growth factor)
- NKD1 (naked cuticle homolog 1)
- CHAC1 (ChaC glutathione specific gamma-glutamylcyclotransferase 1)
- BTG2 (BTG anti-proliferation factor 2)
- WDFY2 (WD repeat and FYVE domain containing 2)
- CA5A (carbonic anhydrase 5A)
- PCGF3 (polycomb group ring finger 3)
- WNK4 (WNK lysine deficient protein kinase 4)
- ADAM22 (ADAM metallopeptidase domain 22)
- AGAP1 (ArfGAP with GTPase domain, ankyrin repeat and PH domain 1)
- MAP4K4 (mitogen-activated protein kinase kinase kinase kinase 4)
- LGR4 (leucine rich repeat containing G protein-coupled receptor 4)
- HOXB1 (homeobox B1)
- CDIN1 (CDAN1 interacting nuclease 1)
- CELF4 (CUGBP Elav-like family member 4)
- SLC6A1 (solute carrier family 6 member 1)
- ACER2 (alkaline ceramidase 2)
- SEMA4G (semaphorin 4G)
- PDZD11 (PDZ domain containing 11)
- COL24A1 (collagen type XXIV alpha 1 chain)
- MGAT4A (alpha-1,3-mannosyl-glycoprotein 4-beta-N-acetylglucosaminyltransferase A)
- FIGNL2 (fidgetin like 2)
- PDPR (pyruvate dehydrogenase phosphatase regulatory subunit)
- ZNF710 (zinc finger protein 710)
- SLC10A7 (solute carrier family 10 member 7)
- USP38 (ubiquitin specific peptidase 38)

Predicted targets, score 90 to 100 (73):
FGD6, TMPRSS2, ZNF326, IL13RA1, KPNA5, AKAP6, NR6A1, GTF3C6, IGF2BP2, CCNJ, TGFBR1, STARD13, CDC34, STK40, SALL4, GLRX5, COL1A2, BACH1, TNFAIP2, ACVR1C, FIGN, GLT1D1, AGO4, ONECUT2, ADAMTS6,
KIAA0753, COL3A1, ACER3, ARID3C, B3GNT7, ENTREP2, ITGA4, INTS6L, PBX4, DOT1L, ABCB9, MAPK4, IGDCC3, HAS2, VSTM5, SALL3, CPEB1, PBX3, COL4A1, DCLRE1C, LRIG3, IGF2BP3, BCAT1, LIN28B, SFMBT1,
BZW1, WNT9B, CA7, IGDCC4, DAGLA, GNPTAB, PLCXD2, LMLN, E2F5, PRTG, UTRN, PXDN, KATNBL1, XKR6, COL4A2, DLC1, LRIG1, TMEM65, GNG5, DDX19, LSM11, SLC26A9, YOD1

Transcript models since retired from RefSeq, score 80 or more (53):
XM_015277959, XM_015277823, XM_015285550, XM_015287792, XM_015299865, XM_015287788, XM_015286931, XM_015277962, XM_015278518, XM_015284306, XM_015291913, XM_015275834, XM_015287794, XM_015277961, XM_015278277, XM_015289203, XM_015284308, XM_015278520, XM_015286929, XM_015300265, XM_015277824, XM_015291495, XM_015276224, XM_015286930, XM_015294823,
XM_015286932, XM_015280344, XM_015296458, XM_015291907, XM_015287789, XM_015278625, XM_015284510, XM_015279699, XM_015276045, XM_015286042, XM_015287791, XM_004943633, XM_003640569, XM_015283110, XM_015283627, XM_422058, XM_015278743, XM_015284587, XM_015278278, XM_015299708, XM_015278653, XM_015274715, XM_015277955, XM_015285551, XM_015277857,
XM_015301620, XM_015284511, XM_015284307
